transferase activity, transferring phosphorus-containing groups
Canis lupus familiaris, Gene Ontology annotations

Catalysis of the transfer of a phosphorus-containing group from one compound (donor) to another (acceptor).

Identifier: GO:0016772
Parent terms: is a transferase activity
Child terms with annotated genes: kinase activity (705); phosphotransferase activity, alcohol group as acceptor (640); phosphotransferase activity, carboxyl group as acceptor (3); phosphotransferase activity, nitrogenous group as acceptor (15); phosphotransferase activity, phosphate group as acceptor (42); diphosphotransferase activity (7); nucleotidyltransferase activity (158); phosphotransferase activity, for other substituted phosphate groups (18); phosphotransferase activity, paired acceptors (3); glycogen synthase activity, transferring glucose-1-phosphate (1)
Aspect: molecular function
Further genes annotated only to more specific terms: 874
Evidence codes: IEA electronic annotation

Genes annotated directly: enables, IEA (17):
GNPTAB UAP1 CKM FPGT PIGO LOC606974 LOC100855552 LOC607011 LOC478277 LOC100686502 A0A8I3MET3 FCSK CDS1 CDS2 BCKDK CKMT2 A0A8I3NEC6
